mRNA cap methyltransferase complex (GO:0031533)
Mus musculus, miEAA, GO Annotations indirect mature

microRNAs (2):
- mmu-miR-409-3p
- mmu-miR-664-3p
